Organism: Mus musculus
Source: Gene Ontology annotations
Aspect: molecular function
Evidence codes: IBA biological aspect of ancestor; IDA direct assay; IEA electronic annotation; IMP mutant phenotype; ISO sequence orthology

Genes annotated directly (15):
- Alb (albumin): enables, IDA (part of bilirubin transport; occurs in extracellular region) PMID:26541892; ISO
- Cblif (cobalamin binding intrinsic factor): enables, IDA (occurs in stomach; occurs in extracellular region; has input alkylcob(III)alamin; directly positively regulates cargo receptor ligand activity) PMID:14321840
- Disp1 (dispatched RND transporter family member 1): enables, IDA PMID:12372301
- Mmaa (methylmalonic aciduria (cobalamin deficiency) type A): enables, IEA; ISO (part of cobalamin metabolic process; has input cobamamide) PMID:31056463
- Mmadhc (methylmalonic aciduria (cobalamin deficiency) cblD type, with homocystinuria): enables, IBA; IEA; ISO; ISO PMID:22156578; 1 more
- Orm1 (orosomucoid 1): enables, IBA
- Orm2 (orosomucoid 2): enables, IBA
- Orm3 (orosomucoid 3): enables, IBA
- Pde6d (phosphodiesterase 6D, cGMP-specific, rod, delta): enables, IMP (has input UniProtKB:Q9WVL4; has input Pde6c) PMID:17496142; IMP (has input UniProtKB:Q92834) PMID:27493202; IMP (has input Rab28) PMID:30228185
- Rbp2 (retinol binding protein 2, cellular): enables, IMP PMID:12138113
- Rbp4 (retinol binding protein 4, plasma): enables, IMP (part of transport) PMID:12484775
- Serinc1 (serine incorporator 1): enables, ISO (occurs in plasma membrane) PMID:16120614
- Serpina6 (serine (or cysteine) peptidase inhibitor, clade A, member 6): enables, IMP PMID:16980625; IDA (occurs in extracellular region; has input corticosterone) PMID:8039711; ISO
- Stard7 (StAR related lipid transfer domain containing 7): enables, IMP PMID:36658222; IEA
- Tcn2 (transcobalamin 2): enables, IDA (part of cobalamin transport; occurs in blood; occurs in extracellular region) PMID:21655200; IDA (part of cobalamin transport; occurs in esophagus lumen; occurs in extracellular region; has input alkylcob(III)alamin) PMID:21655200

Genes annotated directly: enables, ISO (9):
Plekha8, Serinc5, Gsta2, Gsta3, Fabp1, Gsta5, Gsta1, Serinc3, Mtrr

Genes annotated directly: enables, IEA; ISO (4):
- Cd14 (CD14 antigen)
- Golga1 (golgin A1)
- Lbp (lipopolysaccharide binding protein)
- Plekha3 (pleckstrin homology domain containing A3)

Further genes annotated to more specific terms (283):
Abca1, Abca12, Abca13, Abca14, Abca15, Abca16, Abca17, Abca2, Abca3, Abca4, Abca5, Abca6, Abca7, Abca8a, Abca8b, Abca9, Abcb1a, Abcb1b, Abcb4, Abcg1, Abcg5, Abcg8, Afg3l1, Afg3l2, Aip,
Ankrd13c, Ano3, Ano4, Ano6, Ano7, Ano9, Anp32e, Aplf, Apoa1, Apoa2, Apoa4, Apoa5, Apob, Apoe, Apom, Arv1, Asf1a, Asf1b, Atad1, Atg2a, Atg2b, Atg9a, Atg9b, Atox1, Atp10a,
Atp10b, Atp11a, Atp11b, Atp11c, Atp13a1, Atp7a, Atp8a1, Atp8a2, Atp8b1, Atp8b2, Atp8b3, Atp8b4, Atp8b5, Atp9a, Atp9b, Avp, Bag6, Bltp1, Bltp3b, Boc, Bsg, C2cd2l, Calr, Ccs, Cdc50a,
Cdc50b, Cdon, Cert1, Chaf1a, Cidea, Cideb, Cidec, Clptm1l, Clu, Cntfr, Cox11, Cox17, Cox18, Cptp, Crlf1, Cse1l, Cttn, Daxx, Dnajb11, Dph3, Dusp16, Eif4enif1, Emc1, Emc10, Emc2,
Emc3, Emc4, Emc6, Emc7, Emc8, Emc9, Esyt1, Fxn, Gas1, Get3, Get4, Glrx5, Gltp, Gltpd2, Gm2a, Gpihbp1, Gpr45, Gramd1a, Gramd1b, Gramd1c, Hba-a1, Hba-x, Hbb-b1, Hbb-b2, Hbb-bh1,
Hbb-y, Hikeshi, Hira, Hirip3, Ift122, Ift140, Ift27, Ipo11, Ipo13, Ipo4, Ipo5, Ipo7, Ipo8, Ipo9, Iscu, Jdp2, Kpna1, Kpna2, Kpna3, Kpna4, Kpna6, Kpna7, Kpnb1, Lbr, Mb,
Mfsd2a, Mfsd2b, Mmgt1, Mmgt2, Mtch1, Mtch2, Mttp, Myd88, Nap1l1, Nasp, Ndufab1, Nfs1, Ngb, Nme4, Nolc1, Npc1, Npc1l1, Npc2, Nubp1, Nubp2, Nubpl, Nup153, Nup214, Nup42, Nup58,
Nup98, Nutf2, Osbp, Osbpl10, Osbpl11, Osbpl2, Osbpl3, Osbpl5, Osbpl6, Osbpl7, Osbpl8, Osbpl9, Oxa1l, Oxt, Park7, Pcbp1, Pcbp2, Pctp, Pdcd2, Pdzd8, Pex1, Pex19, Pex5, Pex6, Pfdn1,
Pfdn2, Pfdn4, Pfdn5, Pfdn6, Pheta1, Pheta2, Pitpna, Pitpnb, Pitpnc1, Pitpnm1, Pitpnm2, Pitpnm3, Plekhj1, Plscr1, Plscr1l1, Plscr2, Plscr3, Plscr4, Plscr5, Pltp, Prdm12, Prelid1, Prelid2, Prelid3a, Prelid3b,
Psap, Ptch1, Ptma, Ranbp17, Ranbp6, Rft1, Sco2, Scp2, Scube2, Serinc2, Smarcad1, Snupn, Spns2, Spty2d1, Star, Stard3, Stard4, Stard5, Stx1a, Stx1b, Supt16, Syp, Timm10, Timm22, Timm9,
Tmco6, Tmem41b, Tmem63b, Tnfaip8l3, Tnpo1, Tnpo2, Tnpo3, Trf, Triap1, Tspo, Ttc1, Ttpa, Urm1, Vat1, Vbp1, Vdac2, Vmp1, Vps13a, Vps13c, Vps72, Wdr19, Wdr35, Wfs1, Wrap53, Xkr4,
Xkr8, Xkr9, Xpo1, Xpo4, Xpo5, Xpo6, Xpo7, Zng1

GO term: molecular carrier activity
Directly binding to a specific ion or molecule and delivering it either to an acceptor molecule or to a specific location.
Identifier: GO:0140104
Parent terms: is a molecular_function
Child terms with annotated genes: lipid carrier activity (140); oxygen carrier activity (8); metallochaperone activity (18); sulfur carrier activity (2); nucleocytoplasmic carrier activity (33); phosphopantetheine-dependent carrier activity (1); protein carrier activity (90)
